immunodeficiency 15B
Mus musculus, Alliance of Genome Resources disease annotations

A severe combined immunodeficiency characterized by onset in infancy of life-threatening bacterial, fungal, and viral infections, failure to thrive, impaired differentiation and activation of immune cells, and hypo- or agammaglobulinemia but relatively normal B and T cell numbers that has material basis in homozygous or compound heterozygous mutation in the IKBKB gene on chromosome 8p11.21.

Identifier: DOID:0111959
Synonyms: IMD15B; SEVERE COMBINED IMMUNODEFICIENCY DUE TO IKK2 DEFICIENCY
Parent terms: is a autosomal recessive disease; is a severe combined immunodeficiency; is a IMMUNODEFICIENCY 15
Evidence codes: IEA electronic annotation

Associated genes (1):
- Ikbkb (inhibitor of kappaB kinase beta): implicated via orthology, IEA based on IKBKB (Hsa)
